Disease: Meier-Gorlin syndrome 3
Species: Mus musculus
Database: Alliance of Genome Resources disease annotations
Description: A Meier-Gorlin syndrome that has material basis in homozygous or compound heterozygous mutation in the ORC6 gene on chromosome 16q11.
Identifier: DOID:0080514
Synonyms: MGORS3; ORC6-RELATED CONDITION
Parent terms: is a autosomal recessive disease; is a Meier-Gorlin syndrome
Evidence codes: IEA electronic annotation

Associated genes (1):
- Orc6 (origin recognition complex, subunit 6): implicated via orthology, IEA based on ORC6 (Hsa), Orc6 (Dme)
